Hodgkin lymphoma
Homo sapiens, Human Phenotype Ontology gene annotations

A type of lymphoma characterized microscopically by multinucleated Reed-Sternberg cells.

Identifier: HP:0012189
Synonyms: Hodgkin disease; Hodgkin's lymphoma
Parent terms: is a Lymphoma

Genes with this phenotype in their diseases (27):
- IKZF2 (IKAROS family zinc finger 2): immunodysregulation with variable immunodeficiency and autoimmunity (OMIM:621233, 1/2)
- SOCS1 (suppressor of cytokine signaling 1): autoinflammatory syndrome with immunodeficiency (OMIM:619375, 1/10)
- ITK (IL2 inducible T cell kinase): lymphoproliferative syndrome 1 (OMIM:613011, 4/5)
- ITPR3 (inositol 1,4,5-trisphosphate receptor type 3): immunodeficiency 133 (OMIM:621254, 1/1)
- MAGT1 (magnesium transporter 1): X-linked immunodeficiency with magnesium defect, Epstein-Barr virus infection and neoplasia (OMIM:300853, 1/1)
- AAGAB (alpha and gamma adaptin binding protein): Punctate palmoplantar keratoderma type 1 (ORPHA:79501, very rare)
- STAT3 (signal transducer and activator of transcription 3): STAT3-related early-onset multisystem autoimmune disease (OMIM:615952, 1/13)
- CHEK2 (checkpoint kinase 2): Li-Fraumeni syndrome (ORPHA:524, very rare)
- CD27 (CD27 molecule): lymphoproliferative syndrome 2 (OMIM:615122, 3/17)
- ATM (ATM serine/threonine kinase): ataxia telangiectasia (OMIM:208900)
- POLE (DNA polymerase epsilon, catalytic subunit): intrauterine growth retardation, metaphyseal dysplasia, adrenal hypoplasia congenita, genital anomalies, and immunodeficiency (OMIM:618336, 1/15)
- KLHDC8B (kelch domain containing 8B): classic Hodgkin lymphoma (OMIM:236000, 3/7)
- TCF4 (transcription factor 4): Pitt-Hopkins syndrome (ORPHA:2896, very rare)
- RNF43 (ring finger protein 43): Serrated polyposis syndrome (ORPHA:157798, very rare)
- CDKN2A (cyclin dependent kinase inhibitor 2A): Li-Fraumeni syndrome (ORPHA:524, very rare)
- DEF6 (DEF6 guanine nucleotide exchange factor): immunodeficiency 87 and autoimmunity (OMIM:619573, 1/4)
- PGM3 (phosphoglucomutase 3): immunodeficiency 23 (OMIM:615816, 2/8)
- TNFRSF9 (TNF receptor superfamily member 9): immunodeficiency 109 with lymphoproliferation (OMIM:620282, 1/2)
- TP53 (tumor protein p53): Li-Fraumeni syndrome (ORPHA:524, very rare)
- CASP10 (caspase 10): Autoimmune lymphoproliferative syndrome (ORPHA:3261, occasional)
- FAS (Fas cell surface death receptor): Autoimmune lymphoproliferative syndrome (ORPHA:3261, occasional)
- MDM2 (MDM2 proto-oncogene): Li-Fraumeni syndrome (ORPHA:524, very rare)
- DKC1 (dyskerin pseudouridine synthase 1): dyskeratosis congenita, X-linked (OMIM:305000)
- FASLG (Fas ligand): Autoimmune lymphoproliferative syndrome (ORPHA:3261, occasional)
- STK4 (serine/threonine kinase 4): combined immunodeficiency due to STK4 deficiency (OMIM:614868, 1/4)
- COL14A1 (collagen type XIV alpha 1 chain): Punctate palmoplantar keratoderma type 1 (ORPHA:79501, very rare)
- CD70 (CD70 molecule): severe combined immunodeficiency due to CD70 deficiency (OMIM:618261, 4/5)
